Organism: Homo sapiens
Source: Gene Ontology annotations
Aspect: biological process
Evidence codes: IBA biological aspect of ancestor; IDA direct assay; IEA electronic annotation; IMP mutant phenotype; NAS non-traceable author statement

Genes annotated directly (10):
- GET4 (guided entry of tail-anchored proteins factor 4): involved in, IMP PMID:32395830; IEA; IBA
- GET1 (guided entry of tail-anchored proteins factor 1): involved in, NAS PMID:23041287; IMP PMID:31417168; IDA PMID:32187542
- CAMLG (calcium modulating ligand): involved in, NAS PMID:23041287
- SEC61A1 (SEC61 translocon subunit alpha 1): involved in, IDA PMID:8616892
- TRAM1 (translocation associated membrane protein 1): involved in, IDA PMID:8616892; IBA
- WDR83OS (WD repeat domain 83 opposite strand): involved in, IDA PMID:32814900; IEA; IBA
- TRAM2 (translocation associated membrane protein 2): involved in, IDA PMID:27499293; IBA
- CCDC47 (coiled-coil domain containing 47): involved in, IDA PMID:32814900
- TRAM1L1 (translocation associated membrane protein 1 like 1): involved in, IBA
- GET3 (guided entry of tail-anchored proteins factor 3, ATPase): involved in, NAS PMID:23041287; IEA

Complexes and other annotated entities (2):
- GET complex: involved in, NAS PMID:23041287
- PAT intramembrane chaperone complex: involved in, IDA PMID:32814900

Further genes annotated to more specific terms (21):
- BAG6 (BAG cochaperone 6)
- EMC1 (ER membrane protein complex subunit 1)
- EMC10 (ER membrane protein complex subunit 10)
- EMC2 (ER membrane protein complex subunit 2)
- EMC3 (ER membrane protein complex subunit 3)
- EMC4 (ER membrane protein complex subunit 4)
- EMC6 (ER membrane protein complex subunit 6)
- EMC7 (ER membrane protein complex subunit 7)
- EMC8 (ER membrane protein complex subunit 8)
- EMC9 (ER membrane protein complex subunit 9)
- MMGT1 (membrane magnesium transporter 1)
- NCLN (nicalin)
- NOMO1 (NODAL modulator 1)
- NOMO2 (NODAL modulator 2)
- NOMO3 (NODAL modulator 3)
- RAB5IF (RAB5 interacting factor)
- SGTA (small glutamine rich tetratricopeptide repeat co-chaperone alpha)
- TMCO1 (transmembrane and coiled-coil domains 1)
- TMEM147 (transmembrane protein 147)
- UBL4A (ubiquitin like 4A)
- WNK1 (WNK lysine deficient protein kinase 1)

GO term: protein insertion into ER membrane
The process that results in incorporation of a protein into an endoplasmic reticulum (ER) membrane. It depends on specific topogenic sequences of amino acids that ensure that a protein acquires the proper orientation during its insertion into the ER membrane.
Identifier: GO:0045048
Synonyms: integral ER membrane protein localization; integral ER membrane protein positioning; localization of protein in ER membrane; positioning of protein in ER membrane; protein insertion into endoplasmic reticulum membrane; protein-endoplasmic reticulum insertion
Parent terms: is a protein insertion into membrane; part of endoplasmic reticulum organization; part of protein localization to organelle
Child terms with annotated genes: protein insertion into ER membrane by stop-transfer membrane-anchor sequence (11); tail-anchored membrane protein insertion into ER membrane (17); multi-pass transmembrane protein insertion into ER membrane (9)
